Transcription factor: KAT7 (lysine acetyltransferase 7)
Species: Homo sapiens
Database: ChEA3 tissue library, urinary
Content: genes co-expressed with the factor in samples of this tissue

Co-expressed genes (300):
ZNF891, TRAPPC2, SLC35E3, MIXL1, FBXL20, MDM4, AGO3, ZNF713, CHST12, CA5A, NCBP3, METTL2B, ZNF445, CCL16, NOL9, EXOSC6, LRIG2, YIPF4, EIF3EP2, TRIM72, SPRYD4, TVP23C, CCDC38, AP1M1, DZANK1,
RPP14, ATP6V0A2, DAPK2, GABPB2, TYW5, MED28, RP11-294O2.1, ZBTB8A, GMEB1, C15orf40, ZNF766, ESCO1, ANKLE2, SCAND2P, NRDE2, ZNF382, SYT5, RP5-961K14.2, ARIH1, PLCXD1, PLA2G2C, RP11-333E13.4, ARHGAP42P5, MAPKAPK5, AC009967.3,
AC010287.1, ZBTB25, YWHAQP5, RP11-449H3.1, ZIM3, TRMT10B, TSLIG1, ING5, TRIM73, RP11-1016B18.1, RP11-229P13.2, ORAI2, ZNF557, AP006285.1, AP006285.2, HIF1AN, ZNF70, ZNF7, HEATR9, SNRPD1, PNLIPRP1, LAT2, NT5DC3, FUT2BP, PSPN,
NANOG, MTPAP, TSPAN10, ZNF431, PEX26, RP11-34P1.1, AMD1P4, GATD1, GATAD1, SPATA31C1, VENTXP4, RBM28, AC005176.2, ZNF383, KRT8P29, LINC02210, TM2D1, RPL7AP65, AL360294.1, PRR27, OPA3, C9orf85, BTBD18, FCAR, KCNK6,
TAF8, ZNF789, IZUMO1, SAR1B, ST3GAL2, AC006509.7, KCNJ14, GCNA, RAD54L2, AC068044.1, WDR73, AC110926.4, STMND1, IL40, RPS6P20, PMCHL1, FANCD2OS, AC092933.4, HINFP, SETDB2, IDO2, BCAS4, RP5-859M6.1, ART3, MORN3,
CYB561A3, RSPH10B2, RP11-1348G14.1, ZNF674, RP11-820K3.3, ZBTB8B, RP11-44F14.1, PRAM1, SLC60A2, TLCD2, VHLL, MYL10, C17orf75, TMEM68, RPL21P135, PBOV1, TNFRSF9, HMGB3P21, PCSK7, NSRP1, RP11-286N22.8, RAD51D, UBE2Q2P2, PNLIPP1, P2RX5-TAX1BP3,
RSPH3, LY6G5C, TCEANC, CFAP97D1, PDILT, VTI1A, HSCB, RP11-266I3.1, SUDS3, LRRC36, CABP4, IRGQ, TMPRSS7, ETF1P2, RILPL1, GEMIN6, AACS, COX6B2, ISLR2, STKLD1, PCBD2, AC111200.2, LY6G5B, DNAJC7, EXD1,
ZNF829, ATXN2, SPACA7, RP11-444E17.6, ARHGAP42P4, NUP210L, PROSER3, TAS2R3, DNAJC5B, SRMP2, NBR2, RP11-648O15.1, TOR1AIP2, BTBD10P2, INPP5B, TRPC5, DUSP28, SPATA21, LETM2, FAM131A, PTBP2, COG8, GFI1B, MPV17L, GPN2,
RP11-9E13.4, TERB2, CTD-2192J16.17, FAM177A1, POMT2, HEMK1, RP11-606M12.1, USP4, NPAP1P3, SLC25A16, ZNF90P3, KIAA1958, HMGB1P39, ARL5C, NOTO, VTI1BP4, GRM6, ITGB1BP2, CA6, DRC8, PRXL2C, ABCB9, ASB18, POLR2J3, PAPOLG,
DDX17, SSU72, XXBAC-BCX105G6.12, CD22, ADGRD2, RP4-701O16.5, TUBGCP4, AC074019.2, AC073551.1, RP11-597G23.1, METTL16, UBE2L5, EMC3-AS1, IMMP1L, DDX43P1, ZNF793, PSMD10P2, TSLIG3C, TMC1, PHC3, AC105339.1, ZNF639, ZNF483, FAM227A, KLHL33,
TRPV1, GNAI3, C3orf62, SH2D3A, HSPA8P3, AC016712.1, RPS6KA5, ZNF620, SLC36A3, GPR12, UFD1, ARIH2, MILR1, AC156455.2, GTF2IP11, HAMP, DEPDC4, MED17, RPL7AP2, RP1-296G17.3, OR1AB1P, GTF2IRD2, MTND2P12, MTO1, RPL30P11,
TBXA2R, ITGA2B, MTND4P30, IZUMO2, CTD-2245F17.3, HMGB1P8, CSF2RA, TRIM59, ZNF136, FLJ42102, RPS20P22, TMEM192, BEND2, EPB41L4A, CRX, CATSPERD, ZNF419, RP11-58A11.2, RP13-130D24.1, AC083899.1, FTLP10, BPIFB5P, AC007325.1, DNAL1, OPRD1
